GO term: holocytochrome-c synthase activity
Species: Caenorhabditis elegans
Database: Gene Ontology annotations
Description: Catalysis of the reaction: holocytochrome c = apocytochrome c + heme.
Identifier: GO:0004408
Parent terms: is a carbon-sulfur lyase activity; is a catalytic activity, acting on a protein
Aspect: molecular function
Evidence codes: IBA biological aspect of ancestor; IEA electronic annotation; ISS sequence or structural similarity

Genes annotated directly (1):
- cchl-1 (putative holocytochrome-c-type synthase): enables, IEA; ISS; IBA
